Organism: Rattus norvegicus
Source: Gene Ontology annotations
Aspect: biological process
Evidence codes: IEA electronic annotation; ISO sequence orthology; ISS sequence or structural similarity

Genes annotated directly (3):
- Mul1 (mitochondrial E3 ubiquitin protein ligase 1): involved in, IEA; ISO
- Nt5c2 (5'-nucleotidase, cytosolic II): involved in, ISO
- Tarbp2 (Tarbp2 subunit of RISC loading complex): involved in, ISS; ISO

GO term: negative regulation of defense response to virus by host
Any host process that results in the inhibition of antiviral immune response mechanisms, thereby facilitating viral replication. The host is defined as the larger of the organisms involved in a symbiotic interaction.
Identifier: GO:0050689
Synonyms: down regulation of antiviral response by host; down-regulation of antiviral response by host; downregulation of antiviral response by host; negative regulation by host of antiviral response; negative regulation of antiviral response by host
Parent terms: is a negative regulation of defense response to virus; is a regulation of defense response to virus by host
